Organism: Homo sapiens
Source: GenCC gene-disease validity submissions

Genes (1):
- DYSF (dysferlin): definitive (autosomal recessive, Myriad Women's Health); definitive (autosomal recessive, Natera)

Disease: neuromuscular disease caused by qualitative or quantitative defects of dysferlin
Identifier: MONDO:0016145
